Organism: Homo sapiens
Source: Harmonizome dataset HuBMAP ASCT+B Annotations
Set type: cell type
Association: gene-cell type associations from curated genetic association studies
Measurement: association by various assays and literature curation

Genes (10):
DCX, APOE, FCER1A, HLA-DRA, CD1E, CD1C, IL3RA, CLEC9A, FLT3, ITGAX

Gene list: Kidney_CT1_Dendritic Cell
Link: http://purl.obolibrary.org/obo/CL_0001056
